# TXK

Organism: Homo sapiens
Source: Harmonizome dataset Pathway Commons Protein-Protein Interactions
Set type: interacting protein
Association: protein-protein associations from low-throughput or high-throughput protein-protein interaction data
Measurement: association by data aggregation

TXK tyrosine kinase.  (NCBI Entrez Gene Database, 7294)

Genes (147):
KLB, GNB1, CD86, NELFCD, ITPR2, FGF22, PIK3R5, FGFR3, FGF23, GAB1, GNGT1, GNB4, PIK3CB, EGF, KLRC2, ERBB4, FGF20, BCR, PIK3CA, GNG13, TREM2, KLRK1, YTHDC1, PDGFRA, GNG4,
AXL, PLCG2, MET, VAV2, FGF18, CD28, PIK3R2, PIK3R1, KIT, GNG2, GNB2, NRG3, FYN, CD247, PIK3CD, SYK, GNG5, FCGR2A, IGHG4, LRRFIP1, FGFR4, KITLG, VAV3, GNG12, IGHE,
VEGFA, ERBB2, FGF10, FGF7, FCGR1A, PIK3CG, ITPR1, SOS1, FGF3, FGF17, IGLC2, TRIM24, CEP43, NRG4, HSP90AA1, IGLC6, FGF8, CUX1, GNG10, IGLC1, FGF6, LAT2, SRC, ZMYM2, MYO18A,
GNG3, PIP5K1C, LCP2, GNB3, B2M, EGFR, FGF2, FGFR1OP2, GRB2, FGFR2, GRAP2, FGF19, GNB5, FCGR3A, PIP5K1B, LYN, FGF16, VAV1, ERBB3, PDGFRB, HLA-E, FGF4, IGHG2, GNG8, PIP5K1A,
NRG2, IGKC, EREG, CNTRL, FRS2, FGF1, KLRD1, CDC37, PTPN11, PIK3AP1, IGHG3, SHC1, FGF9, CPSF6, SH2D2A, GNG11, CD3G, IGLC3, IRS2, GNGT2, GNG7, LAT, PDGFB, HBEGF, FGFR1,
CTLA4, CD19, PLCG1, KL, NRG1, IGHG1, LCK, KDR, GAB2, ITPR3, PIK3R3, IRS1, PDGFA, CD80, CCR5, TYROBP, IGKV1-5, FGF5, PIK3R6, BTC, TRAT1, IGKV4-1

Link: http://www.ncbi.nlm.nih.gov/gene/7294
